# NEUROG1 (neurogenin 1)

Organism: Homo sapiens
Source: ChEA3 tissue library, colon
Content: genes co-expressed with the factor in samples of this tissue

Co-expressed genes (300):
NEUROD4, IGDCC3, NCAN, CRABP1, SPSB4, INA, RHBDL3, DPYSL5, SLIT1, FAM181A, CRMP1, RCOR2, GDAP1L1, LRRN1, LAMP5, HOXB1, CAMKV, GPC2, FNDC5, CCDC184, DBX2, DPYSL4, NHLH1, NSG2, CHRNA4,
PPP1R17, ADGRA1, STMN2, SCRT2, SCRT1, IGFBPL1, P2RX3, PHF21B, NKAIN1, OTP, PLPPR3, SEMA5B, CNTN2, CELF3, SOX3, GNG3, ELAVL3, APC2, DCX, TMEM151B, DBX1, FGFBP3, VANGL2, CACNG7, MAP6,
BTBD17, STMN4, KIF5C, HES5, CELSR2, TUBB2B, GRIA2, FABP7, PAX6, BSN, SEPTIN3, TAGLN3, TTYH1, ST8SIA2, TRAPPC13P1, GDF3, PCBP4, IGLON5, SYT2, DCC, CRB2, TMEM196, NKAIN4, TUBA1A, CTNND2,
WNT7A, SLC32A1, PCDH8, MAGEL2, RP11-216N14.5, IRX1, MEGF10, KIF5A, KIF1A, RFX4, NCAM1, MSI1, ACTL6B, UNCX, LRRC4B, DLL3, SLC6A5, APLP1, ATP1A3, GAP43, NEUROG2, MAP2, PTPRZ1, ARK2C, CNTFR,
ASTN1, POU3F4, TMSB15A, SALL2, SDK2, SYT4, PIANP, ELAVL4, MEX3A, SLC17A6, MGAT5B, PAX7, POU3F3, EFNB3, MAGED4B, PDZD4, NNAT, DNER, SBK1, NACAD, FBLL1, CDH20, SLITRK2, ROBO3, BEX1,
MYT1, PAX3, GPR50, C6orf118, RGS8, FIMP1, DRD2, RAB6B, SOX1, PRSS3P2, CRYGC, LHX5, NES, ZNF423, GPR173, MLLT11, ARHGAP33, LBX1, RGMA, SLITRK1, FAM131B, WNT7B, PTF1A, CFC1, RND2,
ZIC4, POU3F2, CRYGFP, HOXC10, IRX3, SORCS3, SCUBE2, KCNC1, GSX2, SALL1, VSTM2L, CRYGEP, CERS1, BRSK1, TAFA5, ENO2, NUDT10, TLCD3B, PNMA8A, NHLH2, CRYGD, HRH3, PRR36, SOX2, SLC7A3,
SYT11, NEFL, RAB3C, STOX2, ZIC3, CACNG4, GAD2, CCDC140, SRRM4, TKTL1, ECEL1, FAM219A, GREB1, CENPVL1, RP11-141O19.1, KLHDC8A, MSANTD3-TMEFF1, LINGO1, MAGED4, DISP3, XKR7, RIMS3, ASIC4, TMEM132B, NREP,
RP3-403A15.5, EFS, PLP1, SLC1A2, CADM4, ZIC1, LRRC55, ARNT2, FEZ1, CDH4, GPM6B, SHISA7, TUBB3, MEIS3, CNIH2, LLGL1, MAPK8IP2, CSPG5, PPFIA4, GAL3ST3, BRSK2, WASF3, SV2A, NPPB, DLG4,
ADD2, ZDHHC22, POU4F1, CFC1B, HS6ST1, EPHB1, TUBB4A, SEZ6L2, ST8SIA3, GAREM2, MRPL9P1, GDI1, ZBTB12, KIF3C, PTPRS, SNAP25, C14orf132, AFF2, HDAC6, MAGED1, PAK5, ZMYM3, INSM1, TFAP2B, CLDN18,
KIF21B, NLGN3, CCDC160, RP11-344E13.1, PAK3, AC104131.1, FGF11, B4GALNT4, NEUROG3, NAP1L3, TTBK1, ANOS1, NYAP1, NUDT11, LIN28B, PJA1, FZD10, MTCL3, CDKN1C, TMEFF1, LL0XNC01-240C2.1, CELSR3, CARMIL3, SRGAP3, OBSL1,
GRIA1, HILPDA, GRM2, PNMA2, PCDHB2, ROBO2, KLHL1, FAM171A2, ADCYAP1R1, DNAJB5, EPHA3, CTNNA2, VSTM2B, KRTAP21-1, PAX2, CASKIN1, CPXM1, PRSS1, MACROH2A2, L1CAM, PKIA, NTN1, CRTAC1, NEFM, CDK5R1
